Organism: Candida tropicalis MYA-3404
Source: Gene Ontology annotations
Aspect: molecular function
Evidence codes: IEA electronic annotation

Genes annotated directly (1):
- CTRG_01184: enables, IEA

GO term: AMP deaminase activity
Catalysis of the reaction: AMP + H2O = IMP + NH4+.
Identifier: GO:0003876
Synonyms: adenylate deaminase reaction
Parent terms: is a adenosine-phosphate deaminase activity
